Organism: Mus musculus
Source: Gene Ontology annotations
Aspect: biological process
Evidence codes: IMP mutant phenotype

Genes annotated directly (2):
- Scx (scleraxis scleraxis bHLH transcription factor): involved in, IMP PMID:18802027
- Sox9 (SRY (sex determining region Y)-box 9): acts upstream of or within, IMP (results in formation of heart valve) PMID:17350610

Further genes annotated to more specific terms (13):
- Efna1 (ephrin A1)
- Rhoa (ras homolog family member A)
- Gja5 (gap junction protein, alpha 5)
- Zfpm1 (zinc finger protein, multitype 1)
- Notch1 (notch 1)
- Hey1 (hairy/enhancer-of-split related with YRPW motif 1)
- Olfm1 (olfactomedin 1)
- Zfpm2 (zinc finger protein, multitype 2)
- Hey2 (hairy/enhancer-of-split related with YRPW motif 2)
- Tbx20 (T-box 20)
- Dchs1 (dachsous cadherin related 1)
- Gata4 (GATA binding protein 4)
- Smad4 (SMAD family member 4)

GO term: heart valve formation
The developmental process pertaining to the initial formation of a heart valve from unspecified parts. This process begins with the specific processes that contribute to the appearance of the discrete structure and ends when the structural rudiment is recognizable.
Identifier: GO:0003188
Parent terms: is a anatomical structure formation involved in morphogenesis; part of heart valve morphogenesis
Child terms with annotated genes: aortic valve formation (1); atrioventricular valve formation (9); pulmonary valve formation (2); endocardial cushion to mesenchymal transition involved in heart valve formation (3)
